Organism: Homo sapiens
Source: Enrichr library GO Biological Process 2026
Set type: genes annotated to a Gene Ontology biological process
Resource: http://www.geneontology.org/

Genes (50):
- BCCIP (BRCA2 and CDKN1A interacting protein)
- BLM (BLM RecQ like helicase)
- CCNE2 (cyclin E2)
- CCNG1 (cyclin G1)
- CCNK (cyclin K)
- CCNT1 (cyclin T1)
- CCNT2 (cyclin T2)
- CDC25A (cell division cycle 25A)
- CDC25C (cell division cycle 25C)
- CDC37 (cell division cycle 37, HSP90 cochaperone)
- CDC6 (cell division cycle 6)
- CDK12 (cyclin dependent kinase 12)
- CDK5R1 (cyclin dependent kinase 5 regulatory subunit 1)
- CDK5R2 (cyclin dependent kinase 5 regulatory subunit 2)
- CDK5RAP3 (CDK5 regulatory subunit associated protein 3)
- CDKN1B (cyclin dependent kinase inhibitor 1B)
- CDKN3 (cyclin dependent kinase inhibitor 3)
- CIB1 (calcium and integrin binding 1)
- DIRAS3 (DIRAS family GTPase 3)
- ETAA1 (ETAA1 activator of ATR kinase)
- EZH2 (enhancer of zeste 2 polycomb repressive complex 2 subunit)
- FGF16 (fibroblast growth factor 16)
- GADD45A (growth arrest and DNA damage inducible alpha)
- GTF2H1 (general transcription factor IIH subunit 1)
- HERC5 (HECT and RLD domain containing E3 ubiquitin protein ligase 5)
- HGS (hepatocyte growth factor-regulated tyrosine kinase substrate)
- HMGA2 (high mobility group AT-hook 2)
- IP6K2 (inositol hexakisphosphate kinase 2)
- IRAK1 (interleukin 1 receptor associated kinase 1)
- IRAK2 (interleukin 1 receptor associated kinase 2)
- IRAK4 (interleukin 1 receptor associated kinase 4)
- IRGM (immunity related GTPase M)
- KSR1 (kinase suppressor of ras 1)
- MAP2K1 (mitogen-activated protein kinase kinase 1)
- MAP2K2 (mitogen-activated protein kinase kinase 2)
- MST1 (macrophage stimulating 1)
- MYD88 (MYD88 innate immune signal transduction adaptor)
- NOLC1 (nucleolar and coiled-body phosphoprotein 1)
- PDCD10 (programmed cell death 10)
- PKMYT1 (protein kinase, membrane associated tyrosine/threonine 1)
- PYCARD (PYD and CARD domain containing)
- RHOA (ras homolog family member A)
- SERTAD1 (SERTA domain containing 1)
- SNF8 (SNF8 subunit of ESCRT-II)
- SYAP1 (synapse associated protein 1)
- TRIB1 (tribbles pseudokinase 1)
- TRIB2 (tribbles pseudokinase 2)
- TRIB3 (tribbles pseudokinase 3)
- TSG101 (tumor susceptibility 101)
- UVRAG (UV radiation resistance associated)

Set: Regulation of Protein Serine/Threonine Kinase Activity (GO:0071900)
